# Splicing factor NOVA regulated synpatic proteins(Mus musculus)

Organism: Mus musculus (genes given as human orthologs)
Source: Harmonizome dataset WikiPathways Pathways 2014
Set type: pathway

Genes (42):
- KCNJ6 (potassium inwardly rectifying channel subfamily J member 6)
- MAPK4 (mitogen-activated protein kinase 4)
- NTNG1 (netrin G1)
- DAB1 (DAB adaptor protein 1)
- GRIK2 (glutamate ionotropic receptor kainate type subunit 2)
- CADM1 (cell adhesion molecule 1)
- CLASP1 (cytoplasmic linker associated protein 1)
- MAP4 (microtubule associated protein 4)
- MAPK9 (mitogen-activated protein kinase 9)
- GRIN1 (glutamate ionotropic receptor NMDA type subunit 1)
- CDH2 (cadherin 2)
- STXBP2 (syntaxin binding protein 2)
- CAV2 (caveolin 2)
- CASK (calcium/calmodulin dependent serine protein kinase)
- CAMK2G (calcium/calmodulin dependent protein kinase II gamma)
- EPB41 (erythrocyte membrane protein band 4.1)
- KCNMA1 (potassium calcium-activated channel subfamily M alpha 1)
- NCDN (neurochondrin)
- CHL1 (cell adhesion molecule L1 like)
- EPB41L1 (erythrocyte membrane protein band 4.1 like 1)
- CADM3 (cell adhesion molecule 3)
- NEO1 (neogenin 1)
- CSN3 (casein kappa)
- TERF2IP (TERF2 interacting protein)
- SNW1 (SNW domain containing 1)
- EPB41L3 (erythrocyte membrane protein band 4.1 like 3)
- GABBR2 (gamma-aminobutyric acid type B receptor subunit 2)
- CLSTN1 (calsyntenin 1)
- PLCB4 (phospholipase C beta 4)
- ANK3 (ankyrin 3)
- GABRG2 (gamma-aminobutyric acid type A receptor subunit gamma2)
- PRKCZ (protein kinase C zeta)
- EPB41L2 (erythrocyte membrane protein band 4.1 like 2)
- GPHN (gephyrin)
- STX2 (syntaxin 2)
- GRIN2B (glutamate ionotropic receptor NMDA type subunit 2B)
- KCNQ2 (potassium voltage-gated channel subfamily Q member 2)
- ATP2B1 (ATPase plasma membrane Ca2+ transporting 1)
- APLP2 (amyloid beta precursor like protein 2)
- AGRN (agrin)
- RAP1GAP (RAP1 GTPase activating protein)
- EFNA5 (ephrin A5)

Link: http://www.wikipathways.org/instance/WP1983_r78426
